# N,N-Dipropyl-9H-purin-6-amine 

Organism: Homo sapiens
Source: Probes & Drugs

Targets (4):
- RORC (RAR related orphan receptor C): biochemical pActivity 4.7
- AMPC: biochemical pActivity 6.05
- MAP3K5 (mitogen-activated protein kinase kinase kinase 5): biochemical pActivity 4.59
- HTT (huntingtin): biochemical pActivity 5.1
